microRNA set: mesonephros development (GO:0001823)
Species: Homo sapiens
Database: miEAA, GO Annotations indirect mature

microRNAs (136):
- hsa-miR-4667-5p
- hsa-miR-486-3p
- hsa-miR-146b-5p
- hsa-miR-6083
- hsa-miR-2115-5p
- hsa-miR-7106-5p
- hsa-miR-3145-3p
- hsa-miR-3162-3p
- hsa-miR-6805-5p
- hsa-miR-4772-3p
- hsa-let-7b-5p
- hsa-miR-3671
- hsa-miR-1252-5p
- hsa-miR-4441
- hsa-miR-6852-5p
- hsa-miR-4739
- hsa-miR-342-3p
- hsa-miR-330-3p
- hsa-miR-744-5p
- hsa-miR-637
- hsa-miR-570-3p
- hsa-miR-4756-5p
- hsa-miR-7705
- hsa-miR-6890-3p
- hsa-miR-4488
- hsa-miR-335-5p
- hsa-miR-8068
- hsa-miR-1470
- hsa-miR-6783-3p
- hsa-miR-4700-5p
- hsa-miR-92a-3p
- hsa-miR-6830-3p
- hsa-miR-5090
- hsa-miR-542-3p
- hsa-miR-7162-5p
- hsa-miR-335-3p
- hsa-miR-8089
- hsa-miR-345-5p
- hsa-miR-3170
- hsa-miR-34a-5p
- hsa-miR-15b-5p
- hsa-miR-326
- hsa-miR-5580-3p
- hsa-miR-1321
- hsa-miR-7155-5p
- hsa-miR-27a-3p
- hsa-miR-6838-5p
- hsa-miR-93-5p
- hsa-miR-939-3p
- hsa-miR-3908
- hsa-miR-1-3p
- hsa-miR-361-3p
- hsa-miR-195-5p
- hsa-miR-4270
- hsa-miR-4697-5p
- hsa-miR-607
- hsa-miR-2277-5p
- hsa-miR-301b-3p
- hsa-miR-3148
- hsa-miR-4287
- hsa-miR-3200-5p
- hsa-miR-100-3p
- hsa-miR-502-5p
- hsa-miR-186-3p
- hsa-miR-6742-3p
- hsa-miR-6826-5p
- hsa-miR-4690-3p
- hsa-miR-4469
- hsa-miR-4685-3p
- hsa-miR-1283
- hsa-miR-6729-5p
- hsa-miR-193b-5p
- hsa-miR-4763-3p
- hsa-miR-5699-3p
- hsa-miR-24-3p
- hsa-miR-5685
- hsa-miR-22-3p
- hsa-miR-6841-3p
- hsa-let-7i-5p
- hsa-miR-6748-3p
- hsa-miR-4649-5p
- hsa-miR-199a-5p
- hsa-miR-4705
- hsa-miR-423-5p
- hsa-miR-6775-5p
- hsa-miR-15a-5p
- hsa-miR-766-5p
- hsa-miR-1180-5p
- hsa-miR-216b-5p
- hsa-miR-132-3p
- hsa-miR-1237-5p
- hsa-miR-6743-5p
- hsa-miR-330-5p
- hsa-miR-16-5p
- hsa-miR-6754-5p
- hsa-miR-1277-5p
- hsa-miR-7114-3p
- hsa-miR-6855-5p
- hsa-miR-1306-5p
- hsa-miR-5011-5p
- hsa-miR-4688
- hsa-miR-511-5p
- hsa-miR-1976
- hsa-miR-200c-3p
- hsa-miR-1343-3p
- hsa-miR-10b-5p
- hsa-miR-516b-3p
- hsa-miR-4699-3p
- hsa-miR-4421
- hsa-miR-4667-3p
- hsa-miR-21-5p
- hsa-miR-6749-3p
- hsa-miR-1207-5p
- hsa-miR-3184-5p
- hsa-miR-4762-5p
- hsa-miR-503-5p
- hsa-miR-452-3p
- hsa-miR-7152-5p
- hsa-miR-199b-5p
- hsa-miR-1304-3p
- hsa-miR-6721-5p
- hsa-miR-1305
- hsa-miR-497-5p
- hsa-miR-5088-3p
- hsa-miR-3977
- hsa-miR-424-5p
- hsa-miR-6778-3p
- hsa-miR-451a
- hsa-miR-1915-5p
- hsa-miR-5193
- hsa-miR-190a-3p
- hsa-miR-137-3p
- hsa-miR-6849-3p
- hsa-miR-516a-3p
- hsa-miR-4284
- hsa-miR-29b-3p
